Organism: Mus musculus
Source: miEAA, GO Annotations indirect mature

microRNAs (13):
- mmu-miR-101a-3p
- mmu-miR-101b-3p
- mmu-miR-105
- mmu-miR-106a-5p
- mmu-miR-107-3p
- mmu-miR-129-5p
- mmu-miR-144-3p
- mmu-miR-17-3p
- mmu-miR-199a-5p
- mmu-miR-20b-5p
- mmu-miR-210-3p
- mmu-miR-31-5p
- mmu-miR-5101

microRNA set: positive regulation of chemokine-mediated signaling pathway (GO:0070101)
